Liver stem cell, Liver, Hepatocellular Carcinoma
Homo sapiens, CellMarker 2.0

Cell Ontology: CL:0002195
Papers: The identification of stem cells in human liver diseases and hepatocellular carcinoma. Experimental and molecular pathology 2010 (PMID 20080086)
Tissue: Liver
Condition: Hepatocellular Carcinoma

Marker genes (6):
- EGF (epidermal growth factor): experiment (PMID 20080086)
- GSTP1 (glutathione S-transferase pi 1): reported as GSTP; experiment (PMID 20080086)
- H19 (H19 imprinted maternally expressed transcript): experiment (PMID 20080086)
- HGF (hepatocyte growth factor): experiment (PMID 20080086)
- KRT19 (keratin 19): reported as CK19; experiment (PMID 20080086)
- OV6: experiment (PMID 20080086)
